# WAY-629025

Organism: Homo sapiens
Source: Probes & Drugs

Targets (16):
- ALDH1A1 (aldehyde dehydrogenase 1 family member A1): biochemical pActivity 4.55
- ALOX12 (arachidonate 12-lipoxygenase, 12S type): biochemical pActivity 4.55
- ALOX15 (arachidonate 15-lipoxygenase): biochemical pActivity 4.9
- ATG4B (autophagy related 4B cysteine peptidase): biochemical pActivity 5.03
- FTL (ferritin light chain): biochemical pActivity 4.95
- GAA (alpha glucosidase): biochemical pActivity 4.45
- HSD17B10 (hydroxysteroid 17-beta dehydrogenase 10): biochemical pActivity 4.6
- HTT (huntingtin): biochemical pActivity 5.45
- KDM4E (lysine demethylase 4E): biochemical pActivity 4.45
- KMT2A (lysine methyltransferase 2A): biochemical pActivity 4.85
- LEF: biochemical pActivity 4.7
- MAPT (microtubule associated protein tau): biochemical pActivity 4.6
- MEN1 (menin 1): biochemical pActivity 4.85
- PLA2G1B (phospholipase A2 group IB): biochemical pActivity 5.12
- RORC (RAR related orphan receptor C): biochemical pActivity 4.65
- USP2 (ubiquitin specific peptidase 2): biochemical pActivity 4.6
